# EWSR1-FLI1 (human)

Organism: Homo sapiens
Source: Enrichr library TRANSFAC and JASPAR PWMs
Set type: genes with a predicted binding motif of a transcription factor near the promoter
Resource: http://jaspar.genereg.net/html/DOWNLOAD/

Genes (39):
- ATP6V1G2-DDX39B (ATP6V1G2-DDX39B readthrough (NMD candidate))
- BRD2 (bromodomain containing 2)
- C22orf15 (chromosome 22 open reading frame 15)
- CACNB2 (calcium voltage-gated channel auxiliary subunit beta 2)
- CYP21A2 (cytochrome P450 family 21 subfamily A member 2)
- DDX39B (DExD-box helicase 39B)
- EHMT2 (euchromatic histone lysine methyltransferase 2)
- F2R (coagulation factor II thrombin receptor)
- FCGR1BP (Fc gamma receptor Ib, pseudogene)
- FLOT1 (flotillin 1)
- GNL1 (G protein nucleolar 1)
- GPHRB (golgi pH regulator B)
- GTPBP6 (GTP binding protein 6)
- HCG26 (HLA complex group 26)
- HCP5 (HLA complex P5)
- HLA-E (major histocompatibility complex, class I, E)
- KCNU1 (potassium calcium-activated channel subfamily U member 1)
- LINC00685 (long independently transcribed non-coding RNA 685)
- LOC401242
- LSM2 (LSM2 homolog, U6 small nuclear RNA and mRNA degradation associated)
- MILR1 (mast cell immunoglobulin like receptor 1)
- MIR3648-1 (microRNA 3648-1)
- MIR3687
- NBPF14 (NBPF member 14)
- NEU1 (neuraminidase 1)
- PRRC2A (proline rich coiled-coil 2A)
- REXO1L1P (REXO1 like 1, pseudogene)
- REXO1L2P (REXO1 like 2, pseudogene)
- RFLNB (refilin B)
- RNF39 (ring finger protein 39)
- SLC25A26 (solute carrier family 25 member 26)
- TCF19 (transcription factor 19)
- TNF (tumor necrosis factor)
- TNXB (tenascin XB)
- TRIM26 (tripartite motif containing 26)
- TRIM40 (tripartite motif containing 40)
- VARS1 (valyl-tRNA synthetase 1)
- WASHC2A (WASH complex subunit 2A)
- ZFP57 (ZFP57 zinc finger protein)
